Organism: Rattus norvegicus
Source: Rat Genome Database disease ontology annotations
Evidence codes: ISO sequence orthology

Genes annotated directly (4):
- Gata1 (GATA binding protein 1): ISO PMID:12149188
- Mpl (MPL proto-oncogene, thrombopoietin receptor): ISO from ClinVar PMID:18769448
- Sh2b3 (SH2B adaptor protein 3): ISO from ClinVar PMID:25741868
- Vps45 (vacuolar protein sorting 45 homolog): ISO from CTD PMID:23599270

Further genes annotated to more specific terms (2):
- Mpig6b (megakaryocyte and platelet inhibitory receptor G6b)
- Rbsn (rabenosyn, RAB effector)

Disease: Familial Myelofibrosis
Identifier: DOID:9006561
Parent terms: is a myelofibrosis
Child terms with annotated genes: congenital myelofibrosis with anemia, neutropenia, developmental delay, and ocular abnormalities (1); Thrombocytopenia, Anemia, and Myelofibrosis (1)
